Organism: Xenopus tropicalis
Source: Alliance of Genome Resources disease annotations
Evidence codes: IEA electronic annotation

Associated genes (1):
- adnp (activity-dependent neuroprotector homeobox): implicated via orthology, IEA based on ADNP (Hsa), Adnp (Mmu)

Disease: Helsmoortel-Van Der Aa syndrome
An autosomal dominant intellectual developmental disorder that has material basis in an autosomal dominant mutation of the ADNP gene on chromosome 20q13.13.
Identifier: DOID:0070058
Synonyms: ADNP-RELATED CONDITION; ADNP-RELATED DISORDERS; ADNP-RELATED MULTIPLE CONGENITAL ANOMALIES - INTELLECTUAL DISABILITY - AUTISM SPECTRUM DISORDER; ADNP-related syndromic intellectual disability-autism spectrum disorder; ADNP syndrome; autosomal dominant mental retardation 28
Parent terms: is a autosomal dominant intellectual developmental disorder
